Organism: Danio rerio
Source: FishEnrichr library GO Biological Process GeneRIF Predicted zscore
Set type: genes predicted for the term from their co-expression with genes already linked to it

Genes (68):
bbs1 bdh2 cacna1da calb2b camk1da camk1gb cdc14aa cep290 chrna6 cntn1b crb1 crb2a diras1b elovl4b fezf2 foxo4 fscn2b fus gatd3l gbx2 gja10b gjd2b gnb1a gnb5b guca1ab.1
hif1ab hmx1 hs3st3l inab inhbb irx4a isl1a jam3b lhx4 lrp2a mlc1 myo18aa myo1b ndrg1b ndrg4 nlk2 nme2a nrl opn1lw1 opn1lw2 opn4.1 pax6a pax6b pde6c pdha1b
prnpa rax rbp3 rho rhol sema6d shox six3b six7 slc17a7a slc6a9 tbx2b tfap2a thrb tnr unc119a1 vsx1 vsx2

Gene set: cellular response to vitamin A (GO:0071299)
